RAGE receptor binding
Bos taurus, Gene Ontology annotations

Binding to a RAGE receptor, the receptor for advanced glycation end-products.

Identifier: GO:0050786
Synonyms: advanced glycation end-product receptor binding
Parent terms: is a signaling receptor binding
Aspect: molecular function
Evidence codes: IBA biological aspect of ancestor; IDA direct assay; IEA electronic annotation

Genes annotated directly (6):
- S100A4 (S100 calcium binding protein A4): enables, IBA
- S100A13 (S100 calcium binding protein A13): enables, IBA; IEA
- HMGB1 (high mobility group box 1): enables, IDA PMID:17417641
- S100A12 (S100 calcium binding protein A12): enables, IEA; IBA
- HMGB2 (high mobility group box 2): enables, IEA
- S100B (S100 calcium binding protein B): enables, IBA; IEA
